Organism: Mus musculus
Source: MSigDB 2026.2.Mm, GO biological process

Members (46):
- Ager (advanced glycosylation end product-specific receptor)
- Bmp2 (bone morphogenetic protein 2)
- Bmp4 (bone morphogenetic protein 4)
- Cav3 (caveolin 3)
- Ccr2 (C-C motif chemokine receptor 2)
- Cmtm7 (CKLF-like MARVEL transmembrane domain containing 7)
- Cyld (CYLD lysine 63 deubiquitinase)
- Dab2ip (disabled 2 interacting protein)
- Dlg1 (discs large MAGUK scaffold protein 1)
- Dsc2 (desmocollin 2)
- Dsg3 (desmoglein 3)
- Dusp1 (dual specificity phosphatase 1)
- Dusp10 (dual specificity phosphatase 10)
- Ezr (ezrin)
- Gadd45a (growth arrest and DNA-damage-inducible 45 alpha)
- Gadd45b (growth arrest and DNA-damage-inducible 45 beta)
- Gadd45g (growth arrest and DNA-damage-inducible 45 gamma)
- Gdf6 (growth differentiation factor 6)
- Gsn (gelsolin)
- Hand2 (heart and neural crest derivatives expressed 2)
- Hgf (hepatocyte growth factor)
- Hsph1 (heat shock 105kDa/110kDa protein 1)
- Il1b (interleukin 1 beta)
- Kcnn4 (potassium intermediate/small conductance calcium-activated channel, subfamily N, member 4)
- Lep (leptin)
- Map3k3 (mitogen-activated protein kinase kinase kinase 3)
- Map3k4 (mitogen-activated protein kinase kinase kinase 4)
- Map3k5 (mitogen-activated protein kinase kinase kinase 5)
- Met (met proto-oncogene, receptor tyrosine kinase)
- Mfhas1 (malignant fibrous histiocytoma amplified sequence 1)
- Mink1 (misshapen-like kinase 1 (zebrafish))
- Oprk1 (opioid receptor, kappa 1)
- Per1 (period circadian clock 1)
- Phlpp1 (PH domain and leucine rich repeat protein phosphatase 1)
- Pja2 (praja ring finger ubiquitin ligase 2)
- Ptger2 (prostaglandin E receptor 2 (subtype EP2))
- Ptpn22 (protein tyrosine phosphatase, non-receptor type 22 (lymphoid))
- Rell1 (RELT-like 1)
- Rell2 (RELT-like 2)
- Sash1 (SAM and SH3 domain containing 1)
- Sphk1 (sphingosine kinase 1)
- Spi1 (Spi-1 proto-oncogene)
- Stk39 (serine/threonine kinase 39)
- Trem2 (triggering receptor expressed on myeloid cells 2)
- Ulk4 (unc-51-like kinase 4)
- Zc3h12a (zinc finger CCCH type containing 12A)

Gene set: GOBP_REGULATION_OF_P38MAPK_CASCADE
regulation of p38MAPK cascade
Exact source: GO:1900744
